Phenotype: decreased core body temperature
Species: Mus musculus
Database: Mouse Genome Informatics, Mammalian Phenotype annotations of single-gene genotypes
Description: reduced degree of heat natural to the internal center of a living being
Identifier: MP:0011014
Synonyms: reduced core body temperature
Parent terms: is a decreased body temperature

Genes whose perturbation gives this phenotype (16):
- Kcnab2 (potassium voltage-gated channel, shaker-related subfamily, beta member 2): Kcnab2<tm1Kmc>/Kcnab2<tm1Kmc> PMID:15720404
- Prlh (prolactin releasing hormone): Prlh<tm2Smln>/Prlh<tm2Smln> PMID:25176149
- Gadd45g (growth arrest and DNA-damage-inducible 45 gamma): Gadd45g<tm1Flv>/Gadd45g<tm1Flv> PMID:25071184
- Prkn (parkin RBR E3 ubiquitin protein ligase): Prkn<tm1Roo>/Prkn<tm1Roo> PMID:12915482
- C2cd5 (C2 calcium-dependent domain containing 5): C2cd5<Gt(IST12020E4)Tigm>/C2cd5<Gt(IST12020E4)Tigm> PMID:29378832
- Pth2r (parathyroid hormone 2 receptor): Pth2r<tm1.1Tbu>/Pth2r<tm1.1Tbu> PMID:28890271
- Grk5 (G protein-coupled receptor kinase 5): Grk5<tm1Rjl>/Grk5<tm1Rjl> PMID:10624964
- Cav1 (caveolin 1, caveolae protein): Cav1<tm1Mls>/Cav1<tm1Mls> PMID:15734843
- Hrh3 (histamine receptor H3): Hrh3<tm1Kot>/Hrh3<tm1Kot> PMID:12488429
- Lmna (lamin A): Lmna<Gt(S7-1F1)Sor>/Lmna<Gt(S7-1F1)Sor> PMID:21818413
- Lepr (leptin receptor): Lepr<db-Nokl>/Lepr<db-Nokl> PMID:34390703; Lepr<db>/Lepr<db> PMID:34390703; Lepr<db>/Lepr<db-Nokl> PMID:34390703
- Thra (thyroid hormone receptor alpha): Thra<tm1Brnt>/Thra<+> PMID:12869545
- Opn3 (opsin 3): Opn3<tm2b(EUCOMM)Wtsi>/Opn3<tm2b(EUCOMM)Wtsi> PMID:31968245; Opn3<em2Lan>/Opn3<em2Lan> PMID:31968245
- Angptl6 (angiopoietin-like 6): Angptl6<tm1Yo>/Angptl6<tm1Yo> PMID:15778720
- Stat6 (signal transducer and activator of transcription 6): Stat6<tm1Gru>/Stat6<tm1Gru> PMID:22101429
- Nhlh2 (nescient helix loop helix 2): Nhlh2<tm1Irk>/Nhlh2<tm1Irk> PMID:12419415
